Heimler syndrome 2
Xenopus laevis, Alliance of Genome Resources disease annotations

A peroxisomal biogenesis disorder that is characterized by sensorineural hearing loss, generalised enamel hypoplasia of the permanent dentition with normal primary dentition, and nail defects and has material basis in compound heterozygous mutation in the PEX6 gene on chromosome 6p21.

Identifier: DOID:0080624
Synonyms: HMLR2; PBD4C; peroxisomal biogenesis disorder 4C; peroxisome biogenesis disorder 4C
Parent terms: is a autosomal recessive disease; is a peroxisomal biogenesis disorder
Evidence codes: IEA electronic annotation

Associated genes (1):
- pex6.S (peroxisomal biogenesis factor 6 S homeolog): implicated via orthology, IEA based on PEX6 (Hsa)
